negative regulation of insulin secretion
Bos taurus, Gene Ontology annotations

Any process that stops, prevents, or reduces the frequency, rate or extent of the regulated release of insulin.

Identifier: GO:0046676
Synonyms: down regulation of insulin secretion; down-regulation of insulin secretion; downregulation of insulin secretion
Parent terms: is a negative regulation of protein secretion; is a regulation of insulin secretion; is a negative regulation of peptide hormone secretion
Regulates: negatively regulates insulin secretion
Child terms with annotated genes: negative regulation of insulin secretion involved in cellular response to glucose stimulus (3)
Aspect: biological process
Evidence codes: IBA biological aspect of ancestor; IDA direct assay; IEA electronic annotation; ISS sequence or structural similarity

Genes annotated directly (1):
- CHGA (chromogranin A): involved in, IDA PMID:2756155; IBA

Genes annotated directly: involved in, IEA (5):
- ADRA2A (adrenoceptor alpha 2A)
- ABCC8 (ATP binding cassette subfamily C member 8)
- KCNB1 (potassium voltage-gated channel subfamily B member 1)
- SRRM3 (serine/arginine repetitive matrix 3)
- IRS1 (insulin receptor substrate 1)

Genes annotated directly: involved in, ISS (4):
FOXO1 INHBB GHRL SIRT4

Further genes annotated to more specific terms (2):
- FKBP1B (FKBP prolyl isomerase 1B)
- PIM3 (Pim-3 proto-oncogene, serine/threonine kinase)
